SPIC (Spi-C transcription factor)
Homo sapiens, ChEA3 tissue library, breast

Content: genes co-expressed with the factor in samples of this tissue

Co-expressed genes (300):
RP11-436P7.1, HMGB3P16, AC115283.1, RP11-700P18.2, AC018880.2, OR6W1P, RP11-269M20.2, RP1-273P12.1, RPL36P20, SDHCP2, RP11-380I10.2, MRPS15P1, RPS3AP52, RP11-341B24.3, MAPK6P2, CST7, RP11-383B24.3, GHSR, CYCSP27, RP11-111F5.6, VN1R38P, VTA1P1, CTB-47B8.4, RPS23P10, RP4-789D17.4,
RPL34P23, RP11-419M24.5, TMEM185AP1, RP11-617O8.1, KRT18P62, IGHVIII-44, TOP1P1, LINC01556, OR11L1, RP11-609L3.1, PHB1P8, NDUFS5P5, PTMAP6, OR4C11, EEF1A1P37, RPL23AP93, CBX1P3, OR51F2, ARL6IP1P3, RP11-816B4.1, RP5-1147A1.1, ARMC8P1, RP11-618I10.3, OR5S1P, RP11-185O21.1,
RP4-673D20.6, RP11-676B18.2, VN1R93P, AC105402.2, HBG1, HMGB3P15, HCST, WFDC9, KB-1247B1.1, FXNP2, SPATA16, RP3-477O4.5, RP11-760D2.10, ZNF90P2, AC005102.1, BOLA3P4, IGHV4OR15-8, HMGB1P42, RIMKLBP1, YWHAZP8, AC104389.2, RP11-734E19.1, SDCBPP2, FABP5P2, RP11-678G14.6,
CELA1, P2RX6P, TATDN2P1, IGLV1-62, YTHDF1P1, OOSP1, RPL17P26, RP11-91A18.1, SRSF10P1, RP11-586K12.13, HSD17B7P1, AC022153.1, OR51AB1P, RP11-697E2.9, SKP1P3, RP11-7F18.1, AC006033.22, TRBV7-4, OR6R1P, RP11-1082I11.2, CD1E, HNRNPA1P76, BNIP3P8, OR4G2P, RP11-348M3.2,
ABITRAMP1, CYP2AC1P, TMEM253, RPL23AP97, RBPMS2, RPL17P45, WHR1B, MTND6P12, RP11-286H14.2, HSPB3, AC139085.2, AC008984.6, LRRC39, MRPS18BP2, RP11-138H8.4, TMSB4XP2, CTD-2132H18.5, CTD-2014N11.2, RPS18P1, NAP1L1P2, RP11-1217F2.9, OR2AK2, IGHVIII-82, HMGN1P6, FAM228A,
TXNP4, RP11-63K6.1, RP11-719K4.7, RPL23AP7, MMRN1, RP11-751L19.1, ENTHD1, RP11-96C23.12, RP11-507K13.6, RP11-302F12.2, RPL23AP4, TSTD3P, MCEMP1, FDX1P2, RP11-613F22.7, GP1BB, GP5, HBBP1, RP11-12D5.4, RP11-1281K21.1, GPR152, PPBP, MTND4P9, TP53TG3D, MTND2P23,
IL9, RP11-467L19.8, KHDRBS2, RP11-173M1.5, C11orf21, C22orf15, AC019206.1, ZNF705EP, CARD16, HMGN2P23, GOLGA8O, PGBD4P1, OR52T1P, DCSTAMP, CD200R1, PARVB, RP11-430H12.2, OR1F2P, CTA-253N17.1, GCSAML, GNG8, CCT8P1, TIPE2, PCMTD1P3, CD226,
JAK3, AC073135.2, HBQ1, PXT1, VENTXP3, RNF212B, CETP, ZNF582, NAT8B, TMSB4Y, SNX20, CLCA1, CAPN11, HTR2A, CTA-246H3.11, MTATP6P3, AC006538.4, PRKCB, BANK1, TKTL1, LY86, MTND5P25, OR2W3, XX-CR54.1, MTND4P22,
ANKAR, GYS2, DAMA-236L13.19, GAS2, CTD-2587H24.4, RP11-420K14.3, AP000275.64, IQUB, RTP1, TRBV7-5, SYCE1, NIFKP3, MTATP8P2, RP13-977E11.1, AC005077.7, RHAG, CR1L, ANAPC10P1, TESPA1, RP11-314N13.10, RAB3C, FANCD2P2, TZMP1, H3P16, NIPSNAP3B,
OTOGL, SNCA, RP11-553K23.2, GPR18, AC011380.8, FCER1G, PBLD, RP11-255I10.1, RP11-164H5.1, COLQ, CPA5, IGKV1OR2-1, RLN1, DRC7, ENPP7P7, GSAP, SLC9A9, ARHGDIB, RPL23AP82, METTL21EP, CD84, TRAPPC3L, SCGB1C1, TRPC2, RP11-93O17.1,
RP11-557J10.3, PLEK, MYOM1, TREML3P, PLGLA, RPSAP12, JAM3, RPL23AP37, RPL21P120, HBG2, SAMD14, SDHDP6, C7orf25, FABP5P12, GLYATL1, RP11-90K18.1, PTGES3L-AARSD1, SEC14L5, CMTM2, WIPF1, TRIM40, CD27, TET1P1, DUSP22, GAB3,
NCBP2L, GP6, FBXO47, CKLF-CMTM1, BEST3, LLNLR-285B5.1, SCGB1C2, RP11-2G1.3, BX255923.2, SPMIP4, RSPH14, COL25A1, SLC35D3, ASS1P1, POM121L3P, RPL7AP58, GCKR, AC124944.4, CXCR2P1, CLEC4G, AQP10, CARD8, FYB1, RABGAP1L, FARSBP1
